# dilated cardiomyopathy 1G

Organism: Mus musculus
Source: Rat Genome Database disease ontology annotations
Evidence codes: IAGP association of genotype and phenotype; ISO sequence orthology

A dilated cardiomyopathy that has material basis in mutation in the TTN gene on chromosome 2q31.

Genes annotated directly (2):
- Dsp (desmoplakin): ISO from ClinVar PMID:25741868
- Ttn (titin): IAGP from MouseDO; ISO from CTD; ISO from OMIM; 1 more

Identifier: DOID:0110430
Synonyms: CMD1G
Parent terms: is a monogenic disease; is a dilated cardiomyopathy
